Regulator: Smad4 (SMAD family member 4)
Organism: Mus musculus
Source: RegNetwork

Targets (93):
Myocd Nodal Hnf1b Gtf2i Smad5 Col1a1 Dach1 Tgif1 Tcf7l2 Ccnd1 Smad9 Prdm16 E2f4 Id3 Smad2 Col5a1 Cebpb Yy1 Ucp2 Xrcc2 Wwox Sumo1 Tlx3 Bmpr1a Sp1
Snai1 Tgfbr2 Pknox1 Bmpr2 Cdkn2b Pten Ube2d1 Ddx5 Cited1 Hdac1 Ecsit Smad3 Smarcd3 Eif4enif1 Crebbp Smad1 Apc Lef1 Ppm1a Pitx2 Tgif2 Fscn1 Mapk1 Ep300 Zfyve16
Twist1 Mapk3 Rbl1 Hamp Mmp9 Daxx Tfdp1 Foxp1 Map3k7 Col3a1 Rbl2 Id2 Pex6 Gata5 Zmym2 Tcf7 Vegfa Sptbn1 Id1 Wwtr1 Hmga2 E2f5 Ascl1 Tfdp2 Ski
Gata6 Pbx1 Foxh1 Id4 Trim33 Slc2a1 Myc Tcf7l1 Sf3b2 Tgfb1 Gata4 Tgfbr1 Cdkn1a Smad4 Men1 Sin3a Shh Parp1
